PMC8758144-elife-74272-supp3.xlsx-AP2 REP1-GeneName GTF3A
Homo sapiens, Enrichr library Rummagene transcription factors

Study: PMC8758144
Set type: gene sets mined from supplementary tables of open-access papers
Resource: https://rummagene.com/

Genes (210):
ACTB ACTG1 AGO2 APEX1 ARF6 ARL13B ARL6IP1 ATG3 ATN1 ATP2A2 ATP5F1A AURKA B2M BCL2L14 BZW1 CALR CBFA2T3 CBFB CBX3 CCNA2 CCNB1 CD3D CD69 CD82 CDK6
CDKN1B CDKN2C CENPA CFL1 CHST11 CHST2 CHSY1 CHTOP CIAO2B CKS1B CLIC1 CNTROB COX8A CSNK1A1 CTDNEP1 CYCS DCUN1D5 DUSP2 DYRK1A EGR1 EIF1 EIF4G1 EIF4G2 EIF5 EIF5A
EIF5AL1 ELF1 ENO1 FAU FMC1 FMC1-LUC7L2 FTH1 FUS FYN G3BP2 GNAS GNG2 GNL1 H1-0 H1-10 H1-2 H1-4 H1-5 H2AC4 H2AC7 H2AC8 H2AX H2BC13 H3C13 H3C14
H3C15 H4C1 H4C11 H4C12 H4C13 H4C14 H4C15 H4C16 H4C2 H4C3 H4C4 H4C5 H4C6 H4C8 H4C9 HMGB2 HMGN2 HNRNPA0 HNRNPA2B1 HNRNPAB HNRNPH1 HSP90B1 HSP90B2P HSPA5 HSPB1
ICMT IER3 ING1 ITM2B KLC1 KMT2D LAMTOR5 LARP1 LAT LEF1 LMAN2 MANF MAP2K3 MAP4K4 MAT2B MBD3 MED13 MEPCE MGAT2 MIDN MKI67 MORF4L1 MSN MYB NDFIP1
NDUFS6 NR4A1 NUCKS1 NUCLEOLIN OGT PATZ1 PBX2 PDS5A PFN1 PGK1 PHF14 PIM3 PKM PMAIP1 PNRC2 POLR2A PPAN PPAN-P2RY11 PPP4C PPP4R2 PRDX1 PRKRIP1 PSENEN PSMA6 PTMA
PTP4A2 PUM2 PUS1 RBM39 RBM42 RDH10 RFXANK RHOA RPL38 RTN4 SEC14L1 SERF2 SERP1 SET SETSIP SF1 SLC1A5 SLC71A2 SLC7A5 SMARCB1 SNRPD1 SNRPF SOX4 SPC25 SPTBN1
SRSF3 SSNA1 STARD3NL STIP1 STMN1 TAF1D TAOK1 TEX14 TIAL1 TLE5 TMED9 TMSB4X TNRC18 TRA2B TRIM28 TRIR TUBA1C TUBB U2AF2 UBALD2 UBE2S UBL5 UBXN6 USP1 VAPA
VCP VGF VIM WDR26 WDR6 WNK1 ZC3HAV1 ZFAND5 ZFP36L1 ZNF207
